Organism: Mus musculus
Source: TargetScan Mouse
Method: predicted from conserved seed matches in 3' UTRs; 8mer sites are usually the strongest, then 7mer-m8 and 7mer-A1

Predicted targets whose best site is 7mer-1a (58):
- Cnnm4 (cyclin M4)
- Cep15 (centrosomal protein 15)
- Sh3kbp1 (SH3-domain kinase binding protein 1)
- Rab2a (RAB2A, member RAS oncogene family)
- Grk5 (G protein-coupled receptor kinase 5)
- Acsl1 (acyl-CoA synthetase long-chain family member 1)
- Vapb (vesicle-associated membrane protein, associated protein B and C)
- Btaf1 (B-TFIID TATA-box binding protein associated factor 1)
- Rit1 (Ras-like without CAAX 1)
- Nme2 (NME/NM23 nucleoside diphosphate kinase 2)
- Irag1 (inositol 1,4,5-triphosphate receptor associated 1)
- Ptgr3 (prostaglandin reductase 3)
- Bmp7 (bone morphogenetic protein 7)
- Stx2 (syntaxin 2)
- Rgp1 (RAB6A GEF compex partner 1)
- Kcne4 (potassium voltage-gated channel, Isk-related subfamily, gene 4)
- Clock (clock circadian regulator)
- Btg1 (BTG anti-proliferation factor 1)
- Glis3 (GLIS family zinc finger 3)
- Mmab (methylmalonic aciduria (cobalamin deficiency) cblB type homolog (human))
- Rbms3 (RNA binding motif, single stranded interacting protein)
- Acvr1c (activin A receptor, type IC)
- Fem1c (fem 1 homolog c)
- Tmem178 (transmembrane protein 178)
- Ndufb9 (NADH:ubiquinone oxidoreductase subunit B9)
- Pde4d (phosphodiesterase 4D, cAMP specific)
- Atf2 (activating transcription factor 2)
- Asxl2 (ASXL transcriptional regulator 2)
- Itgb8 (integrin beta 8)
- Mafk (Maf bZIP transcription factor K)
- Cdk17 (cyclin dependent kinase 17)
- Ppp1cb (protein phosphatase 1 catalytic subunit beta)
- Arhgap32 (Rho GTPase activating protein 32)
- Cbx6 (chromobox 6)
- Nsun3 (NOL1/NOP2/Sun domain family member 3)
- Faf1 (Fas-associated factor 1)
- Rufy2 (RUN and FYVE domain-containing 2)
- Kansl1 (KAT8 regulatory NSL complex subunit 1)
- Slc6a6 (solute carrier family 6 (neurotransmitter transporter, taurine), member 6)
- Sdk1 (sidekick cell adhesion molecule 1)
- 1700025G04Rik (RIKEN cDNA 1700025G04 gene)
- Slc30a7 (solute carrier family 30 (zinc transporter), member 7)
- Tsc22d2 (TSC22 domain family, member 2)
- Onecut2 (one cut domain, family member 2)
- Herc2 (HECT and RLD domain containing E3 ubiquitin protein ligase 2)
- Zer1 (zyg-11 related, cell cycle regulator)
- Orc4 (origin recognition complex, subunit 4)
- S100pbp (S100P binding protein)
- Atp6v1d (ATPase, H+ transporting, lysosomal V1 subunit D)
- Naa15 (N(alpha)-acetyltransferase 15, NatA auxiliary subunit)
- Zfr (zinc finger RNA binding protein)
- Srsf1 (serine and arginine-rich splicing factor 1)
- Dpp10 (dipeptidylpeptidase 10)
- Crk (Crk proto-oncogene, adaptor protein)
- Cbx5 (chromobox 5)
- Atp2a1 (ATPase, Ca++ transporting, cardiac muscle, fast twitch 1)
- Hnrnpu (heterogeneous nuclear ribonucleoprotein U)
- Nme1-nme2 (Nme1-Nme2 readthrough)

Predicted targets whose best site is 7mer-m8 (107):
- 6430548M08Rik (RIKEN cDNA 6430548M08 gene)
- Ap3d1 (adaptor-related protein complex 3, delta 1 subunit)
- Ap5m1 (adaptor-related protein complex 5, mu 1 subunit)
- Bhlhe41 (basic helix-loop-helix family, member e41)
- Cavin2 (caveolae associated 2)
- Ccdc24 (coiled-coil domain containing 24)
- Ccl22 (C-C motif chemokine ligand 22)
- Cdx2 (caudal type homeobox 2)
- Ckap5 (cytoskeleton associated protein 5)
- Cnnm1 (cyclin M1)
- Coa7 (cytochrome c oxidase assembly factor 7)
- Cops2 (COP9 signalosome subunit 2)
- Cpsf4 (cleavage and polyadenylation specific factor 4)
- Crebrf (CREB3 regulatory factor)
- Cux2 (cut-like homeobox 2)
- Dao (D-amino acid oxidase)
- Dcbld2 (discoidin, CUB and LCCL domain containing 2)
- Dele1 (DAP3 binding cell death enhancer 1)
- Diablo (diablo, IAP-binding mitochondrial protein)
- Dmrt1 (doublesex and mab-3 related transcription factor 1)
- Dnajb2 (DnaJ heat shock protein family (Hsp40) member B2)
- Ehd3 (EH-domain containing 3)
- Elp4 (elongator acetyltransferase complex subunit 4)
- Enah (ENAH actin regulator)
- Eps8l1 (EPS8 signaling adaptor L1)
- Fgf12 (fibroblast growth factor 12)
- Fmn1 (formin 1)
- Fndc3a (fibronectin type III domain containing 3A)
- Fndc3b (fibronectin type III domain containing 3B)
- Fxyd6 (FXYD domain-containing ion transport regulator 6)
- Galnt14 (polypeptide N-acetylgalactosaminyltransferase 14)
- Gdnf (glial cell line derived neurotrophic factor)
- Grid2 (glutamate receptor, ionotropic, delta 2)
- Grin2b (glutamate receptor, ionotropic, NMDA2B (epsilon 2))
- Hfe (homeostatic iron regulator)
- Hif1an (hypoxia-inducible factor 1, alpha subunit inhibitor)
- Irx2 (Iroquois homeobox 2)
- Kcmf1 (potassium channel modulatory factor 1)
- Kcna1 (potassium voltage-gated channel, shaker-related subfamily, member 1)
- Kdm1b (lysine (K)-specific demethylase 1B)
- Klf12 (Kruppel-like transcription factor 12)
- Klhl14 (kelch-like 14)
- Lrrc59 (leucine rich repeat containing 59)
- Mmp24 (matrix metallopeptidase 24)
- Msn (moesin)
- Mtf2 (metal response element binding transcription factor 2)
- Mtpn (myotrophin)
- Mylip (myosin regulatory light chain interacting protein)
- Myo5b (myosin VB)
- Ncf2 (neutrophil cytosolic factor 2)
- Nomo1 (nodal modulator 1)
- Nova1 (NOVA alternative splicing regulator 1)
- Nrl (neural retina leucine zipper gene)
- Nsmce2 (NSE2/MMS21 homolog, SMC5-SMC6 complex SUMO ligase)
- Nudt5 (nudix hydrolase 5)
- Oprd1 (opioid receptor, delta 1)
- Pabir1 (PP2A A alpha (PPP2R1A) and B55A (PPP2R2A) interacting phosphatase regulator 1)
- Pcdh1 (protocadherin 1)
- Pcdh17 (protocadherin 17)
- Pcna (proliferating cell nuclear antigen)
- Pcp4l1 (Purkinje cell protein 4-like 1)
- Peli2 (pellino 2)
- Pepd (peptidase D)
- Pigr (polymeric immunoglobulin receptor)
- Plekhh2 (pleckstrin homology, MyTH4 and FERM domain containing H2)
- Prrg3 (proline rich Gla (G-carboxyglutamic acid) 3 (transmembrane))
- Psd4 (pleckstrin and Sec7 domain containing 4)
- Ptchd4 (patched domain containing 4)
- Pten (phosphatase and tensin homolog)
- Ptprt (protein tyrosine phosphatase receptor type T)
- R3hdm2 (R3H domain containing 2)
- Rbm15 (RNA binding motif protein 15)
- Rbm47 (RNA binding motif protein 47)
- Ric3 (RIC3 acetylcholine receptor chaperone)
- Rsbn1 (rosbin, round spermatid basic protein 1)
- Scarb2 (scavenger receptor class B, member 2)
- Scn3a (sodium channel, voltage-gated, type III, alpha)
- Sec61a1 (SEC61 translocon subunit alpha 1)
- Serpine2 (serine (or cysteine) peptidase inhibitor, clade E, member 2)
- Six3 (sine oculis-related homeobox 3)
- Sla (src-like adaptor)
- Slc25a36 (solute carrier family 25, member 36)
- Slc39a10 (solute carrier family 39 (zinc transporter), member 10)
- Sorbs3 (sorbin and SH3 domain containing 3)
- Sox5 (SRY (sex determining region Y)-box 5)
- Spag9 (sperm associated antigen 9)
- Spidr (scaffolding protein involved in DNA repair)
- Spop (speckle-type BTB/POZ protein)
- Sptbn1 (spectrin beta, non-erythrocytic 1)
- Sri (sorcin)
- Srr (serine racemase)
- Tceanc2 (transcription elongation factor A (SII) N-terminal and central domain containing 2)
- Tmem106a (transmembrane protein 106A)
- Tmem107 (transmembrane protein 107)
- Tsku (tsukushi, small leucine rich proteoglycan)
- Ttll4 (tubulin tyrosine ligase-like family, member 4)
- Tubb2b (tubulin, beta 2B class IIB)
- U2surp (U2 snRNP-associated SURP domain containing)
- Vps13a (vacuolar protein sorting 13A)
- Vps36 (vacuolar protein sorting 36)
- Wdr54 (WD repeat domain 54)
- Yod1 (YOD1 deubiquitinase)
- Ypel5 (yippee like 5)
- Zbtb37 (zinc finger and BTB domain containing 37)
- Zbtb43 (zinc finger and BTB domain containing 43)
- Zfand3 (zinc finger, AN1-type domain 3)
- Zfp148 (zinc finger protein 148)

Predicted targets whose best site is 8mer (157):
1600014C10Rik, 4930550C14Rik, Abhd2, Acbd3, Adamts5, Ahcy, Ahcyl, Alcam, Alx1, Angpt2, Apbb2, Apoa5, Arhgap31, Arhgap5, Armc8, Arpin, Bicd2, C1galt1, Cables1, Cacna1d, Ccdc3, Ccdc47, Cdk13, Chtop, Clns1a,
Cnppd1, Col19a1, Colgalt2, Coq2, Ddx25, Det1, Dimt1, Dlg1, Dnaaf2, Dync2i1, Edem3, Eef1a1, Efna5, Elavl2, Eme2, Entpd4b, Ergic2, Ermp1, Extl1, Fads6, Fat3, Fbxo9, Fhod3, Flrt3, Flywch1,
Foxk2, Gabarap, Gad2, Gak, Galnt6, Garre1, Gatb, Gm3625, Gnaz, Gpr12, Gpr174, Gprin1, Gria4, Grsf1, Hbq1a, Hipk3, Hs2st1, Il1r1, Ilk, Inka2, Jade2, Kdm5b, Klf4, Kmt2e, Kpna3,
Krtap6-1, Lmo4, Lpp, Lratd1, Lsamp, Lsm1, Lsm11, Magi2, Marchf3, Med13, Mgat5, Myl6, N4bp2l2, Nagpa, Nexmif, Nt5c1a, Oscp1, Padi3, Paip2, Pak3, Phka2, Pik3c2b, Pin1, Pip4p1, Pla2g4b,
Plekha8, Plekhm3, Pnpo, Ppm1a, Ppp1r12b, Ppp1r36dn, Prss42, Pxdn, Qars1, Qrfp, Rnf149, Rnf170, Rnf222, Ro60, Rpp38, Rps6ka3, Rsf1, Runx1t1, Samtor, Sdccag8, Serpinh1, Sfrp1, Slc35f6, Slc37a3, Slc72a1,
Slc7a7, Slco3a1, Smurf2, Sntb2, Spring1, Spsb4, Stc1, Stk3, Strn3, Sun2, Synrg, Syt6, Tax1bp1, Tbp, Tbx20, Tep1, Tet3, Timp2, Tmem278, Tmtc3, Tnfsf15, Tspan3, Ube2e1, Unc5d, Unc80,
Vwc2l, Wdr20, Zdhhc15, Zfp618, Znhit6, Zrsr1, Zyg11b

microRNA family: miR-542-3p
